Gene list: MP_SMALL_CAUDAL_VERTEBRAE
Species: Mus musculus
Database: MSigDB 2026.2.Mm, Mammalian Phenotype Ontology
Description: reduced size of the bony segments of the coccyx or tail
Exact source: MP:0004652

Members (8):
- Aktip (AKT interacting protein)
- Fgfr3 (fibroblast growth factor receptor 3)
- Lrp6 (low density lipoprotein receptor-related protein 6)
- Nkx3-2 (NK3 homeobox 2)
- Pax1 (paired box 1)
- Phex (phosphate regulating endopeptidase homolog, X-linked)
- Ror2 (receptor tyrosine kinase-like orphan receptor 2)
- Rpl38 (ribosomal protein L38)
